# complement component C3a receptor activity

Organism: Gallus gallus
Source: Gene Ontology annotations
Aspect: molecular function
Evidence codes: IBA biological aspect of ancestor; IEA electronic annotation

Combining with the C3a product of the complement cascade and transmitting the signal from one side of the membrane to the other to initiate a change in cell activity.

Genes annotated directly (1):
- C3AR1 (complement C3a receptor 1): enables, IEA; IBA

Identifier: GO:0004876
Parent terms: is a complement receptor activity
